GO term: histone H3Y41 kinase activity
Species: Mus musculus
Database: Gene Ontology annotations
Description: Catalysis of the reaction: histone H3-tyrosine (position 41) + ATP = histone H3-phosphotyrosine (position 41) + ADP. This reaction is the addition of a phosphate group to the tyrosine residue at position 41 of histone H3.
Identifier: GO:0035401
Synonyms: histone H3-Y41 kinase activity; histone kinase activity (H3-Y41 specific); histone tyrosine kinase activity (H3-Y41 specific); histone-tyrosine kinase activity (H3-Y41 specific)
Parent terms: is a protein tyrosine kinase activity; is a histone H3 kinase activity
Aspect: molecular function
Evidence codes: IEA electronic annotation; ISO sequence orthology; ISS sequence or structural similarity

Genes annotated directly (1):
- Jak2 (Janus kinase 2): enables, ISS; IEA; ISO
